Organism: Homo sapiens
Source: Enrichr library Rummagene signatures
Set type: gene sets mined from supplementary tables of open-access papers
Resource: https://rummagene.com/

Labelled down (79):
CPNE1 CCL5 CSF1 RAB13 TIGIT KHDRBS2 CENPS ERICH3 FCRL5 PLAAT3 PIP5K1B CENPS-CORT DHRS3 ARHGEF5 MELTF KCNS3 PLD4 ARL4C COL9A2 PTGES3L CCL17 DBNDD2 RCBTB2 CCDC28B ACCS
ACTN1 HPD BEND5 SLC4A8 PARVG MAP3K7CL SCD SYTL4 TCL1A MYO7B ALDH2 IDH2 SIT1 GPR68 SPN CYB5R2 AKAP12 LAIR2 LAIR1 ESAM PLTP MYO1E NCF2 KMO MPP1
ETHE1 IPCEF1 ABCA6 SUSD1 CACNA1D DUSP15 FAM81A LTA WNT10A STMN1 BCL2L10 FCRL3 EXOC3 CKB ATP8B1 HYAL3 TMCC3 TP53I11 CD72 DRC10 H2AC12 IVD TNFSF11 ZNF804A SPATA20
IFI44 TFCP2L1 RASSF4 CACNA1E

Gene set: PMC9566906-jci-132-156254-s124.xlsx-Fig1 MS Bcells-MS DOWN vsHD
Study: PMC9566906
